Organism: Candida albicans SC5314
Source: Gene Ontology annotations
Aspect: molecular function
Evidence codes: IBA biological aspect of ancestor

Genes annotated directly (1):
- BIO4: enables, IBA

GO term: dethiobiotin synthase activity
Catalysis of the reaction: 7,8-diaminononanoate + ATP + CO2 = ADP + dethiobiotin + 4 H+ + phosphate.
Identifier: GO:0004141
Parent terms: is a cyclo-ligase activity
